BOMBESIN
Homo sapiens, Probes & Drugs

Targets (4):
- BRS3 (bombesin receptor subtype 3): agonist
- GRPR (gastrin releasing peptide receptor): agonist; biochemical pActivity 8.85; cellular pActivity 9.59
- NMBR (neuromedin B receptor): agonist; biochemical pActivity 7.49; cellular pActivity 8.7
- NPY1R (neuropeptide Y receptor Y1): cellular pActivity 8.33
